Organism: Xenopus tropicalis
Source: Gene Ontology annotations
Aspect: biological process
Evidence codes: IBA biological aspect of ancestor; IEA electronic annotation

Genes annotated directly (2):
- kif26a (kinesin family member 26A): involved in, IBA
- nsmf: acts upstream of or within, IEA

Further genes annotated to more specific terms (4):
- nexmif
- LOC108645698 (shootin-1-like)
- sema6a (semaphorin 6A)
- shtn1 (shootin 1)

GO term: regulation of neuron migration
Any process that modulates the frequency, rate or extent of neuron migration.
Identifier: GO:2001222
Synonyms: regulation of neuron chemotaxis; regulation of neuronal migration
Parent terms: is a regulation of cell migration
Regulates: regulates neuron migration
Child terms with annotated genes: negative regulation of neuron migration (1); positive regulation of neuron migration (4)
